# chromatin remodeling (GO:0006338)

Organism: Caenorhabditis elegans
Source: WormEnrichr library GO Biological Process AutoRIF Predicted zscore
Set type: genes predicted for the term from their co-expression with genes already linked to it

Genes (200):
rad-54.L2 swsn-9 lsy-12 tba-1 F31A3.5 ric-8 top-2 cdl-1 edc-4 emb-5 ztf-11 F16B12.6 src-1 cht-1 mtm-3 pig-1 C39B5.2 F33H2.3 C52B9.8 dcap-2 zen-4 cyk-4 nrd-1 ebax-1 F33E2.5
ain-2 hmg-1.2 ced-9 T09B4.5 dpy-26 C07D10.5 C41D11.3 smrd-1 unc-40 smc-3 efl-1 pkn-1 ten-1 igcm-3 citk-1 jhdm-1 swan-1 inx-3 die-1 sop-2 cec-5 Y42H9AR.4 C05D9.7 scc-3 C35E7.5
dpff-1 bet-2 chdp-1 scc-1 cfz-2 noca-1 smc-4 lin-66 tlk-1 apr-1 cls-3 let-418 epc-1 rig-4 bath-9 pola-1 trr-1 swsn-1 sys-1 sex-1 lsy-2 attf-2 arrd-4 hcp-6 ZK154.5
baz-2 ccr-4 smk-1 epg-2 cec-8 rbr-2 F46H5.4 lsd-1 sftb-1 tres-1 dsh-2 unc-84 rsp-2 icp-1 taf-3 bltp-2 mes-4 isw-1 mcd-1 cyb-1 hmp-1 adr-1 fbxc-51 his-72 wnk-1
coh-1 lin-13 C17E4.20 chd-7 cdh-4 pqe-1 swsn-6 nrde-3 gei-6 unc-37 eya-1 top-1 nono-1 dpy-27 F28H6.4 cam-1 mab-20 hrpa-1 dpy-28 ceh-86 set-21 htz-1 bet-1 sdc-1 panl-3
phf-10 egl-27 ubc-3 sax-3 ced-4 dpy-22 mcm-7 swsn-7 EEED8.15 cdt-1 pqn-59 pqn-65 taf-1 sur-2 rif-1.1 ani-1 F53H1.4 C01G6.3 set-2 ubr-5 brf-1 pcmd-1 swsn-4 T26C12.3 cdc-14
lex-1 gei-4 ham-3 fbxc-40 hmr-1 cnt-2 let-526 lin-15B hel-1 spat-3 efn-4 hlh-2 ZK1053.4 cya-1 jmjd-2 chd-3 lin-35 spdl-1 mig-14 ccar-1 R09F10.3 mbk-2 hrpr-1 pbrm-1 cbp-1
ctr-9 cdc-25.2 kle-2 epg-7 T05H10.4 F54D5.5 snrp-200 capg-1 alg-2 mep-1 tam-1 F48F7.6 lin-65 citk-2 mig-38 W05H9.2 F12F6.1 npp-8 xpo-1 dpy-21 F59E12.9 asd-1 set-16 prp-8 F44F1.6
